Organism: Drosophila melanogaster
Source: Alliance of Genome Resources curated wild-type expression

Genes expressed here (1):
- acj6 (abnormal chemosensory jump 6): (adult stage, in situ reporter) PMID:20808769

Structure: adult antennal lobe projection neuron VM7v adPN
Adult uniglomerular antennal lobe projection neuron from the ad neuroblast lineage with dendrites that mainly innervate antennal lobe glomerulus VM7v (also known as glomerulus 1). This is the eighth cell type to be generated post-embryonically by neuroblast ALad1 (Yu et al., 2010). There are around two of these per hemisphere, they fasciculate with the medial antennal lobe tract and they are cholinergic (Yu et al., 2010; Bates et al., 2020).
Identifier: FBbt:00007454
Synonyms: 1 adPN; adult antennal lobe projection neuron 1 adPN; VM7v adPN; VM7v_adPN
Parent terms: is a adult olfactory projection neuron; is a adult cholinergic neuron; is a adult antennal lobe projection neuron VM7 adPN
